Organism: Homo sapiens
Source: DisGeNET, all sources
Class: Disease or Syndrome

Score below 0.1, mostly text-mined (22):
FMR1, FOXL2, ESR1, FSHR, AMH, COMT, DMRT1, GALT, GCG, LEP, PGD, POLG, PPARG, BRD2, SHBG, HDAC3, BMP15, ADIPOQ, CARTPT, NCOR1, MRPS22, PCSK9

Disease: Disorder of endocrine ovary
UMLS: C0154208
